Transcription factor: ZNF584 (zinc finger protein 584)
Species: Homo sapiens
Database: ChEA3 tissue library, liver
Content: genes co-expressed with the factor in samples of this tissue

Co-expressed genes (300):
TRIM7, MAD2L1, MTFMT, POLR3K, FAM86DP, EIF3I, NOP16, ATP5F1B, JPT1, RHNO1, MCAT, MED10, BRIX1, ATP5PB, GRWD1, MRPL3, TMEM68, PSMG3, CD58, PABIR3, RAE1, CD320, SRI, MPV17, UBE2T,
DCUN1D5, C1QBP, TP53RK, MECR, BLOC1S4, TAF9, KRT10, ATRAID, AKIP1, ACTL6A, PIGW, CKS2, RNF7, NME1-NME2, PPIAP11, MED6, ATP5MC3, BIN3, EXOSC7, CHCHD3, ISY1, GEMIN8, TIPIN, MRPL48, BCL2L15,
NOSIP, MCTS2, MSL3B, RIN1, NUP37, TRMT5, AP1S3, DRG1, RP11-234B24.6, GAPDH, CENPBD2P, ALDOA, PNO1, SFR1, ALKBH4, C9orf85, MED18, THOC3, DNAAF10, TMEM11, RPS2P5, TAMM41, EIF5AL1, ARPC1A, PGAM1,
TBCCD1, TIMM23, RP11-364L4.1, CALM2, FARSB, LRRC73, DUSP12, PSMA1, PDSS1, SF3B6, ABITRAM, TPI1, FBXW9, AL354828.1, RP11-500M8.7, IMP3, JKAMP, RPL32P29, GAPDHP1, UBA52P6, FAM86C2P, VDAC2, TIMMDC1, ARMC10, RP11-423H2.1,
RUVBL1, DCAF13, ZNF90P3, FANCF, PSMC4, RUVBL2, UQCRFS1P1, COPS5, ANXA2P2, RP11-122G18.7, FHL2, MRM3, RPS6P25, KBTBD4, EXOSC2, DYNC2LI1, POLR1C, GAPDHP72, TIMM22, CIAPIN1, AC073264.10, GAPDHP25, CHCHD2, GMDS, PPA2,
TMEM147, MTX2, TMEM216, PCLAF, CREG2, DBR1, DEGS2, SBDSP1, AC011933.2, KRT8P12, PIGF, AIMP2, BANF1P3, EIF4A3, RP11-692N5.2, RP5-859M6.1, GEMIN7, TSPAN8, UBBP4, HNRNPA1L3, GPI, B9D2, TSPO, C3orf49, TSEN34,
BIK, PRELID3B, DTYMK, NOA1, CINP, GAPDHP61, NACA3P, METTL2A, RAD1, SLC61A1, AGR2, ZDHHC3, UTP11, RTN4IP1, MGST3, RFC2, NPM1P6, SLC25A32, ANKRD19P, RSL24D1, RP11-408P14.1, GAPDHP2, UQCRHL, CSTF1, SLCO4A1,
CEP76, ZNF454, ZNG1B, AKR7A2, AC069542.1, PDCD6, EEF1B2P4, CLBA1, APOO, NACA4P, CALML4, EXOSC3, STUB1, CA9, PLGRKT, HSPE1-MOB4, FAM86C1P, UQCRFS1, ISG20L2, C14orf39, SENP3-EIF4A1, SLC25A5P1, SERTAD1, CENPL, AL353898.1,
THG1L, EMC4, PEX7, TOMM5, SDHAF3, METTL5, AC018738.2, AL928654.7, CALB2, PSMD8, DPM1, PHLDA2, RTRAF, NUDT16L1, UBE2SP2, RP11-681N23.1, MRPL13, PRELID1P1, TSG101, ETHE1, RP11-208P4.1, ERN2, NIFK, UBE2E3, BZW2,
ISCA2, ZNHIT2, LEMD1, CTB-102L5.4, TFF1, CTD-2021K4.1, MRPL43, PTGES2, BTF3, APRT, PDCD2L, MRPL22, RPL26L1, JAGN1, EIF3FP3, NUP35, ELOF1, PREP, RPSAP18, ZBTB3, GAPDHP60, PHAX, CACYBPP2, SUCLA2, SMAGP,
SUMO2, TVP23C, RP11-889L3.4, SLC52A1, RAN, KPNA2, CHCHD4, AK6, DUT, MRRF, RPS6P20, RPL3P1, DYNLT2B, UQCC4, SNRPE, EEF1E1, CTD-2616J11.11, TOMM22, PGK1, GAPDHP38, TIMM21, ATP5PO, SNRNP40, LA16C-3G11.7, YEATS4,
GPR12, ZNF669, PRR7, MOCS3, BTG3, CENPH, AVPI1, RPL24P2, RRAGA, SKIC8, WDR54, RPL12P38, TECRP1, TECR, TLL2, MRPL21, POLD2, GGCT, PIERCE1, ZNF283, RPL3P7, EIF4A1P4, PHPT1, UTP18, PGAP4
